Organism: Schizosaccharomyces pombe
Source: PomBase single-locus phenotype annotations

Genes whose perturbation gives this phenotype (1):
- cnp1 (centromere-specific histone H3 CENP-A): cnp1-halftail (partial_amino_acid_deletion, Not assayed or wild type, Chromatin immunoprecipitation experiment) PMID:25619765

Phenotype: increased histone H3-K9 methylation at centromere central core during vegetative growth
A cellular process phenotype observed in the vegetative growth phase of the life cycle in which methylation of lysine at position 9 of histone H3 at the centromere central core occurs to a greater extent than normal.
Identifier: FYPO:0005169
Synonyms: increased histone H3 K9 methylation at centromere central core during vegetative growth; increased histone H3K9 methylation at centromere central core during vegetative growth; increased histone H3K9me at centromere central core during vegetative growth; increased histone lysine H3 K9 methylation at centromere central core during vegetative growth
Parent terms: is a increased histone H3-K9 methylation at centromere during vegetative growth
